Organism: Homo sapiens
Source: miEAA, miRPathDB WikiPathways mature

microRNAs (1):
hsa-miR-215-5p

microRNA set: Biosynthesis and regeneration of tetrahydrobiopterin (BH4) and catabolism of phenylalanine including diseases
